Organism: Mus musculus
Source: Alliance of Genome Resources curated wild-type expression
Aspect: anatomical structure

Genes expressed here (117):
- Acot6 (acyl-CoA thioesterase 6): (TS23, RNA in situ) PMID:21267068
- Sdc4 (syndecan 4): (TS23, RNA in situ) PMID:21267068
- Zim1 (zinc finger, imprinted 1): (TS23, RNA in situ) PMID:21267068
- Hes1 (hes family bHLH transcription factor 1): (TS23, RNA in situ) PMID:21267068
- Fzd9 (frizzled class receptor 9): (TS23, RNA in situ) PMID:21267068
- Thsd4 (thrombospondin, type I, domain containing 4): (TS23, RNA in situ) PMID:21267068
- Hs3st1 (heparan sulfate (glucosamine) 3-O-sulfotransferase 1): (TS23, RNA in situ) PMID:21267068
- Foxc2 (forkhead box C2): (TS23, RNA in situ) PMID:21267068
- Mycl (Mycl proto-oncogene, bHLH transcription factor): (TS23, RNA in situ) PMID:21267068
- Chst15 (carbohydrate sulfotransferase 15): (TS23, RNA in situ) PMID:21267068
- Jun (Jun proto-oncogene, AP-1 transcription factor subunit): (TS23, RNA in situ) PMID:21267068
- Pamr1 (peptidase domain containing associated with muscle regeneration 1): (TS23, RNA in situ) PMID:21267068
- Foxp2 (forkhead box P2): (TS23, RNA in situ) PMID:21267068
- Sorbs2 (sorbin and SH3 domain containing 2): (TS23, RNA in situ) PMID:21267068
- Klf2 (Kruppel-like transcription factor 2 (lung)): (TS23, RNA in situ) PMID:21267068
- Fam91a1 (family with sequence similarity 91, member A1): (TS23, RNA in situ) PMID:21267068
- Mef2c (myocyte enhancer factor 2C): (TS23, RNA in situ) PMID:21267068
- Rarg (retinoic acid receptor, gamma): (TS23, RNA in situ) PMID:21267068
- Chad (chondroadherin): (TS23, RNA in situ) PMID:21267068
- Loxl3 (lysyl oxidase-like 3): (TS23, RNA in situ) PMID:21267068
- Robo1 (roundabout guidance receptor 1): (TS23, RNA in situ) PMID:21267068
- Mir499 (microRNA 499): (TS23, RNA in situ) PMID:21267068
- Mir671 (microRNA 671): (TS23, RNA in situ) PMID:21267068
- Irx1 (Iroquois homeobox 1): (TS23, RNA in situ) PMID:21267068
- Nans (N-acetylneuraminic acid synthase (sialic acid synthase)): (TS23, RNA in situ) PMID:21267068
- Runx1 (runt related transcription factor 1): (TS23, RNA in situ) PMID:21267068
- Mir434 (microRNA 434): (TS23, RNA in situ) PMID:21267068
- Adam32 (a disintegrin and metallopeptidase domain 32): (TS23, RNA in situ) PMID:21267068
- Col15a1 (collagen, type XV, alpha 1): (TS23, RNA in situ) PMID:21267068
- Tox (thymocyte selection-associated high mobility group box): (TS23, RNA in situ) PMID:21267068
- Erg (ETS transcription factor): (TS23, RNA in situ) PMID:21267068
- Runx2 (runt related transcription factor 2): (TS23, RNA in situ) PMID:21267068
- Mir501 (microRNA 501): (TS23, RNA in situ) PMID:21267068
- Flnb (filamin, beta): (TS23, RNA in situ) PMID:21267068
- Zfhx3 (zinc finger homeobox 3): (TS23, RNA in situ) PMID:21267068
- Cytl1 (cytokine-like 1): (TS23, RNA in situ) PMID:21267068
- Abtb2 (ankyrin repeat and BTB domain containing 2): (TS23, RNA in situ) PMID:21267068
- Haus4 (HAUS augmin-like complex, subunit 4): (TS23, RNA in situ) PMID:21267068
- Matn3 (matrilin 3): (TS23, RNA in situ) PMID:21267068
- Scn5a (sodium channel, voltage-gated, type V, alpha): (TS23, RNA in situ) PMID:21267068
- Fry (FRY microtubule binding protein): (TS23, RNA in situ) PMID:21267068
- Grin3a (glutamate receptor ionotropic, NMDA3A): (TS23, RNA in situ) PMID:21267068
- Fgfrl1 (fibroblast growth factor receptor-like 1): (TS23, RNA in situ) PMID:21267068
- Zscan26 (zinc finger and SCAN domain containing 26): (TS23, RNA in situ) PMID:21267068
- Serpine2 (serine (or cysteine) peptidase inhibitor, clade E, member 2): (TS23, RNA in situ) PMID:21267068
- Hs6st2 (heparan sulfate 6-O-sulfotransferase 2): (TS23, RNA in situ) PMID:21267068
- Ihh (Indian hedgehog): (TS23, RNA in situ) PMID:21267068
- Cpm (carboxypeptidase M): (TS23, RNA in situ) PMID:21267068
- Fat3 (FAT atypical cadherin 3): (TS23, RNA in situ) PMID:21267068
- Wnk4 (WNK lysine deficient protein kinase 4): (TS23, RNA in situ) PMID:21267068
- Col27a1 (collagen, type XXVII, alpha 1): (TS23, RNA in situ) PMID:21267068
- Unc5a (unc-5 netrin receptor A): (TS23, RNA in situ) PMID:21267068
- Foxp1 (forkhead box P1): (TS23, RNA in situ) PMID:21267068
- Plcd1 (phospholipase C, delta 1): (TS23, RNA in situ) PMID:21267068
- Extl1 (exostosin-like glycosyltransferase 1): (TS23, RNA in situ) PMID:21267068
- Caly (calcyon neuron-specific vesicular protein): (TS23, RNA in situ) PMID:21267068
- Mir140 (microRNA 140): (TS23, RNA in situ) PMID:21267068
- 2310057M21Rik (RIKEN cDNA 2310057M21 gene): (TS23, RNA in situ) PMID:21267068
- Scx (scleraxis scleraxis bHLH transcription factor): (TS23, RNA in situ) PMID:21267068
- Cldn11 (claudin 11): (TS23, RNA in situ) PMID:21267068
- Htra1 (HtrA serine peptidase 1): (TS23, RNA in situ) PMID:21267068
- Sox8 (SRY (sex determining region Y)-box 8): (TS23, RNA in situ) PMID:21267068
- Scrg1 (scrapie responsive gene 1): (TS23, RNA in situ) PMID:21267068
- Runx3 (runt related transcription factor 3): (TS23, RNA in situ) PMID:21267068
- Mir300 (microRNA 300): (TS23, RNA in situ) PMID:21267068
- Slc26a2 (solute carrier family 26 (sulfate transporter), member 2): (TS23, RNA in situ) PMID:21267068
- Tcam1 (testicular cell adhesion molecule 1): (TS23, RNA in situ) PMID:21267068
- Gstt3 (glutathione S-transferase, theta 3): (TS23, RNA in situ) PMID:21267068
- Fibin (fin bud initiation factor homolog (zebrafish)): (TS23, RNA in situ) PMID:21267068
- Mir292 (microRNA 292): (TS23, RNA in situ) PMID:21267068
- Ndufb11b (NADH:ubiquinone oxidoreductase subunit B11B): (TS23, RNA in situ) PMID:21267068
- P4ha3 (procollagen-proline, 2-oxoglutarate 4-dioxygenase (proline 4-hydroxylase), alpha polypeptide III): (TS23, RNA in situ) PMID:21267068
- Trpv4 (transient receptor potential cation channel, subfamily V, member 4): (TS23, RNA in situ) PMID:21267068
- Bmp3 (bone morphogenetic protein 3): (TS23, RNA in situ) PMID:21267068
- Epha7 (Eph receptor A7): (TS23, RNA in situ) PMID:21267068
- Tgfbi (transforming growth factor, beta induced): (TS23, RNA in situ) PMID:21267068
- Wwp2 (WW domain containing E3 ubiquitin protein ligase 2): (TS23, RNA in situ) PMID:21267068
- Tex48 (testis expressed 48): (TS23, RNA in situ) PMID:21267068
- Olfml2b (olfactomedin-like 2B): (TS23, RNA in situ) PMID:21267068
- Fmod (fibromodulin): (TS23, RNA in situ) PMID:21267068
- Klk7 (kallikrein related-peptidase 7 (chymotryptic, stratum corneum)): (TS23, RNA in situ) PMID:21267068
- Mir700 (microRNA 700): (TS23, RNA in situ) PMID:21267068
- Irx2 (Iroquois homeobox 2): (TS23, RNA in situ) PMID:21267068
- Hmga2 (high mobility group AT-hook 2): (TS23, RNA in situ) PMID:21267068
- H2-T22 (histocompatibility 2, T region locus 22): (TS23, RNA in situ) PMID:21267068
- Rab11fip4 (RAB11 family interacting protein 4 (class II)): (TS23, RNA in situ) PMID:21267068
- Pebp4 (phosphatidylethanolamine binding protein 4): (TS23, RNA in situ) PMID:21267068
- Hs3st3a1 (heparan sulfate (glucosamine) 3-O-sulfotransferase 3A1): (TS23, RNA in situ) PMID:21267068
- Prrx1 (paired related homeobox 1): (TS23, RNA in situ) PMID:21267068
- Pcdh11x (protocadherin 11 X-linked): (TS23, RNA in situ) PMID:21267068
- Gale (galactose-4-epimerase, UDP): (TS23, RNA in situ) PMID:21267068
- Smoc1 (SPARC related modular calcium binding 1): (TS23, RNA in situ) PMID:21267068
- Cthrc1 (collagen triple helix repeat containing 1): (TS23, RNA in situ) PMID:21267068
- Hip1r (huntingtin interacting protein 1 related): (TS23, RNA in situ) PMID:21267068
- Mn1 (Mn1 proto-oncogene, transcriptional regulator): (TS23, RNA in situ) PMID:21267068
- Mtss2 (MTSS I-BAR domain containing 2): (TS23, RNA in situ) PMID:21267068
- Zfp469 (zinc finger protein 469): (TS23, RNA in situ) PMID:21267068
- Col9a1 (collagen, type IX, alpha 1): (TS23, RNA in situ) PMID:21267068
- Hoxd13 (homeobox D13): (TS23, RNA in situ) PMID:21267068
- Gli1 (GLI-Kruppel family member GLI1): (TS23, RNA in situ) PMID:21267068
- Mllt3 (myeloid/lymphoid or mixed-lineage leukemia; translocated to, 3): (TS23, RNA in situ) PMID:21267068
- Mettl22 (methyltransferase 22, Kin17 lysine): (TS23, RNA in situ) PMID:21267068
- Ccn2 (cellular communication network factor 2): (TS23, RNA in situ) PMID:21267068
- Slc35e3 (solute carrier family 35, member E3): (TS23, RNA in situ) PMID:21267068
- Col19a1 (collagen, type XIX, alpha 1): (TS23, RNA in situ) PMID:21267068
- Thbd (thrombomodulin): (TS23, RNA in situ) PMID:21267068
- Stard3nl (STARD3 N-terminal like): (TS23, RNA in situ) PMID:21267068
- Gdf10 (growth differentiation factor 10): (TS23, RNA in situ) PMID:21267068
- Ss18l2 (SS18, nBAF chromatin remodeling complex subunit like 2): (TS23, RNA in situ) PMID:21267068
- Plcg2 (phospholipase C, gamma 2): (TS23, RNA in situ) PMID:21267068
- Eme1 (essential meiotic structure-specific endonuclease 1): (TS23, RNA in situ) PMID:21267068
- Por (cytochrome p450 oxidoreductase): (TS23, RNA in situ) PMID:21267068
- Fkbp9 (FK506 binding protein 9): (TS23, RNA in situ) PMID:21267068
- Stat3 (signal transducer and activator of transcription 3): (TS23, RNA in situ) PMID:21267068
- Lpar4 (lysophosphatidic acid receptor 4): (TS23, RNA in situ) PMID:21267068
- Ncmap (noncompact myelin associated protein): (TS23, RNA in situ) PMID:21267068
- Nr2f2 (nuclear receptor subfamily 2, group F, member 2): (TS23, RNA in situ) PMID:21267068

Structure: hindlimb digit 2 metatarsal
Identifier: EMAPA:19125
Parent terms: is a metatarsal bone; part of hindlimb digit 2
